# biogenic amine metabolic process

Organism: Bos taurus
Source: Gene Ontology annotations
Aspect: biological process
Evidence codes: IEA electronic annotation

The chemical reactions and pathways occurring at the level of individual cells involving any of a group of naturally occurring, biologically active amines, such as norepinephrine, histamine, and serotonin, many of which act as neurotransmitters.

Genes annotated directly (2):
- MAOA (monoamine oxidase A): involved in, IEA
- MAOB (monoamine oxidase B): involved in, IEA

Further genes annotated to more specific terms (25):
- AMD1 (adenosylmethionine decarboxylase 1)
- AZIN1 (antizyme inhibitor 1)
- AZIN2 (antizyme inhibitor 2)
- COMT (catechol-O-methyltransferase)
- DBH (dopamine beta-hydroxylase)
- DDC (dopa decarboxylase)
- DHPS (deoxyhypusine synthase)
- EDNRA (endothelin receptor type A)
- F1MXF0
- GATA3 (GATA binding protein 3)
- HDC (histidine decarboxylase)
- HNMT (histamine N-methyltransferase)
- INSM1 (INSM transcriptional repressor 1)
- ODC1 (ornithine decarboxylase 1)
- PAOX (polyamine oxidase)
- PNMT (phenylethanolamine N-methyltransferase)
- SAT1 (spermidine/spermine N1-acetyltransferase 1)
- SAT2 (spermidine/spermine N1-acetyltransferase family member 2)
- SLC1A1 (solute carrier family 1 member 1)
- SMOX (spermine oxidase)
- SMS (spermine synthase)
- SRM (spermidine synthase)
- SULT1A1 (sulfotransferase family, cytosolic, 1A, phenol-preferring, member 1)
- TH (tyrosine hydroxylase)
- TOMT (transmembrane O-methyltransferase)

Identifier: GO:0006576
Synonyms: biogenic amine metabolism; cellular biogenic amine metabolic process
Parent terms: is a amine metabolic process
Child terms with annotated genes: histamine metabolic process (2); catecholamine metabolic process (11); polyamine metabolic process (12); biogenic amine biosynthetic process (16); phenylethylamine metabolic process (2)
